Gene list: methylated histone binding
Species: Homo sapiens
Database: Harmonizome dataset GO Molecular Function Annotations 2015
Description: Interacting selectively and non-covalently with a histone protein in which a residue has been modified by methylation. Histones are any of a group of water-soluble proteins found in association with the DNA of plant and animal chromosomes. (Gene Ontology, GO_0035064)
Link: http://amigo.geneontology.org/amigo/term/GO:0035064
Set type: molecular function

Genes (48):
CHD1, CHD5, NCAPG2, RBBP5, CHD8, TDRD3, GLYR1, ING3, KAT8, CBX8, LRWD1, L3MBTL1, PHF13, CBX4, CDYL, KDM4A, MSL3, MSH6, SGF29, LOXL2, CBX5, PHF19, CDYL2, TP53BP1, SPIN1,
ING5, KDM7A, ING1, NCAPD3, DPPA3, RRP8, MTF2, TRIM24, ING4, CBX7, ATRX, PHF2, ZMYND11, DNAAF10, SUZ12, MPHOSPH8, UHRF1, L3MBTL2, ING2, PHF1, CBX2, PHF8, RAG2
